intracellular distribution of mitochondria
Mus musculus, Gene Ontology annotations

Any process that establishes the spatial arrangement of mitochondria within the cell.

Identifier: GO:0048312
Synonyms: mitochondria positioning within cell; mitochondrion positioning within cell
Parent terms: is a mitochondrion distribution
Aspect: biological process
Evidence codes: IBA biological aspect of ancestor; IEA electronic annotation; IMP mutant phenotype; ISO sequence orthology; ISS sequence or structural similarity

Genes annotated directly (6):
- Dnm1l (dynamin 1-like): involved in, IBA; ISO; IEA
- Synj2bp (synaptojanin 2 binding protein): involved in, ISO; IEA
- Armc1 (armadillo repeat containing 1): involved in, IEA; ISO
- Cluh (clustered mitochondria homolog): involved in, ISS; IBA; ISO
- Bhlha15 (basic helix-loop-helix family, member a15): acts upstream of or within, IMP (occurs in acinar cell) PMID:15665001
- Lrrk2 (leucine-rich repeat kinase 2): involved in, IEA; ISO

Genes annotated directly: involved in, ISO (6):
Mapt, Mfn2, Ogt, Opa1, Mfn1, Kat2a
